Gene set: METHAZOLAMIDE
Species: Homo sapiens
Database: Harmonizome dataset DGIdb Drug Targets 2026
Link: https://dgidb.org/results?searchType=drug&searchTerms=METHAZOLAMIDE
Set type: drug
Association: protein-drug associations by data aggregation and curation
Measurement: association by data aggregation

Genes (9):
HLA-C, HLA-B, CA14, CA1, CA4, CA7, CA2, INSR, EHMT2
